Organism: Homo sapiens
Source: TransmiR v3, ChIP-seq

Level 1: binding at a predicted promoter (2):
hsa-mir-12136, hsa-mir-8089

Transcription factor: REPIN1 (replication initiator 1)
